GO term: telomere capping
Species: Drosophila melanogaster
Database: Gene Ontology annotations
Description: A process in which telomeres are protected from degradation and fusion, thereby ensuring chromosome stability by protecting the ends from both degradation and from being recognized as damaged DNA. May be mediated by specific single- or double-stranded telomeric DNA binding proteins.
Identifier: GO:0016233
Synonyms: telomere end protection
Parent terms: is a telomere maintenance
Child terms with annotated genes: protection from non-homologous end joining at telomere (5)
Aspect: biological process
Evidence codes: IC inferred by curator; IDA direct assay; IEP expression pattern; IMP mutant phenotype

Genes annotated directly (9):
- cav (caravaggio): involved in, IMP PMID:11408576; IEP PMID:12510197; IMP PMID:12826664; IMP PMID:19181850; 1 more
- ddbt (deadbeat): involved in, IMP PMID:27029731
- HipHop (HP1-HOAP-interacting protein): involved in, IMP PMID:34813587
- HP6 (Heterochromatin protein 6): involved in, IMP PMID:19190990
- moi (modigliani): involved in, IMP PMID:19181850; IC PMID:27835648
- ms(3)K81 (male sterile (3) K81): involved in, IMP PMID:21093267
- Sse (Separase): involved in, IMP PMID:26778495
- tea (telomere ends associated): involved in, IDA PMID:27835648
- ver (verrocchio): involved in, IMP PMID:20679394; IC PMID:27835648
